Organism: Homo sapiens
Source: Harmonizome dataset Reactome Pathways 2014
Set type: pathway

Genes (16):
BRAF CBL GRB2 MAPK1 MAPK3 MKNK1 PPP2CA PPP2CB PPP2R1A PTPN11 RPS27A SPRY2 SRC UBA52 UBB UBC

Set: Spry regulation of FGF signaling
Link: http://www.reactome.org/PathwayBrowser/#/R-HSA-1295596
